Organism: Homo sapiens
Source: Comparative Toxicogenomics Database

Marker or mechanism genes (90):
- MIR34A (microRNA 34a): PMID 23834033
- MIR139 (microRNA 139): PMID 22363424
- MET (MET proto-oncogene, receptor tyrosine kinase): PMID 32045588
- NR1D1 (nuclear receptor subfamily 1 group D member 1): PMID 27664470
- CXCL8 (C-X-C motif chemokine ligand 8): PMID 23348005
- POMC (proopiomelanocortin): PMID 167377
- MIR134 (microRNA 134): PMID 22363424
- CAT (catalase): PMID 10860543
- LEP (leptin): PMID 12661780, 19716478, 24525044, 25554529, 27071101
- MIR219A1 (microRNA 219a-1): PMID 22363424
- CEBPB (CCAAT enhancer binding protein beta): PMID 24469900
- PNPLA3 (patatin like domain 3, 1-acylglycerol-3-phosphate O-acyltransferase): PMID 25678388
- MIR197 (microRNA 197): PMID 22363424
- SREBF1 (sterol regulatory element binding transcription factor 1): PMID 24469900
- CES1G: PMID 24597639
- UCP2 (uncoupling protein 2): PMID 10860543
- MIR463: PMID 22363424
- CYP2E1 (cytochrome P450 family 2 subfamily E member 1): PMID 18952117
- PLIN2 (perilipin 2): PMID 16439473
- GULOP (gulonolactone (L-) oxidase, pseudogene): PMID 25226513
- PTEN (phosphatase and tensin homolog): PMID 27022031
- SLC22A8 (solute carrier family 22 member 8): PMID 25226513
- SLC2A2 (solute carrier family 2 member 2): PMID 12048068
- SLC13A5 (solute carrier family 13 member 5): PMID 26303333
- ATP7B (ATPase copper transporting beta): PMID 17303181
- FOXA1 (forkhead box A1): PMID 24469900
- GPX1 (glutathione peroxidase 1): PMID 10860543
- LEPR (leptin receptor): PMID 25367288, 29743445, 39059604
- APOE (apolipoprotein E): PMID 32853627
- SOD2 (superoxide dismutase 2): PMID 10860543
- ATP5IF1 (ATP synthase inhibitory factor subunit 1): PMID 25226513
- MIR150 (microRNA 150): PMID 22363424
- COL3A1 (collagen type III alpha 1 chain): PMID 15787813
- NR0B2 (nuclear receptor subfamily 0 group B member 2): PMID 27664470
- PON1 (paraoxonase 1): PMID 26945512
- TNF (tumor necrosis factor): PMID 23348005
- CYP19A1 (cytochrome P450 family 19 subfamily A member 1): PMID 11929713
- TLR4 (toll like receptor 4): PMID 18641190, 27022031
- MIR384 (microRNA 384): PMID 22363424
- APOB (apolipoprotein B): PMID 12048068, 17303181
- CYP7B1 (cytochrome P450 family 7 subfamily B member 1): PMID 23391614
- NR1H4 (nuclear receptor subfamily 1 group H member 4): PMID 29142166
- HAS3 (hyaluronan synthase 3): PMID 27042213
- MIR449C (microRNA 449c): PMID 22363424
- NR1I2 (nuclear receptor subfamily 1 group I member 2): PMID 25182422
- ATF4 (activating transcription factor 4): PMID 27664470
- MIR183 (microRNA 183): PMID 22363424
- MIR503 (microRNA 503): PMID 22363424
- SERPINE1 (serpin family E member 1): PMID 18641190, 29684222
- NR1H3 (nuclear receptor subfamily 1 group H member 3): PMID 23651738
- SIRT1 (sirtuin 1): PMID 21321189, 23834033, 24184811, 24210820, 24442997
- XBP1 (X-box binding protein 1): PMID 24097666
- CYCS (cytochrome c, somatic): PMID 10860543
- MIR21 (microRNA 21): PMID 33733575
- HHEX (hematopoietically expressed homeobox): PMID 24469900
- GPD1L (glycerol-3-phosphate dehydrogenase 1 like): PMID 25226513
- ANGPTL4 (angiopoietin like 4): PMID 28842503
- MIR154 (microRNA 154): PMID 22363424
- TF (transferrin): PMID 20008134, 21907177
- IFNA2 (interferon alpha 2): PMID 31299271, 7736406
- CNDP2 (carnosine dipeptidase 2): PMID 25226513
- LDLR (low density lipoprotein receptor): PMID 25554529, 36108984
- INS (insulin): PMID 9048448
- MIR10B (microRNA 10b): PMID 22363424
- GPT (glutamic--pyruvic transaminase): PMID 19481104
- MIR706: PMID 22363424
- SIRT7 (sirtuin 7): PMID 24210820
- PPARD (peroxisome proliferator activated receptor delta): PMID 23851158
- F2 (coagulation factor II, thrombin): PMID 20008134
- F2R (coagulation factor II thrombin receptor): PMID 20008134, 21907177, 22841818
- NREP (neuronal regeneration related protein): PMID 25226513
- DHRS7 (dehydrogenase/reductase 7): PMID 25226513
- MIR148B (microRNA 148b): PMID 22363424
- NFE2L2 (NFE2 like bZIP transcription factor 2): PMID 28555106
- AKT1 (AKT serine/threonine kinase 1): PMID 32045588
- SOD1 (superoxide dismutase 1): PMID 27349771
- MIR542 (microRNA 542): PMID 22363424
- SERPINA6 (serpin family A member 6): PMID 25226513
- HADHB (hydroxyacyl-CoA dehydrogenase trifunctional multienzyme complex subunit beta): PMID 17116638
- MAT1A (methionine adenosyltransferase 1A): PMID 12060674
- MIR17 (microRNA 17): PMID 22363424
- CCL2 (C-C motif chemokine ligand 2): PMID 29684222
- NEIL1 (nei like DNA glycosylase 1): PMID 16446448, 21285402
- BIRC3 (baculoviral IAP repeat containing 3): PMID 21664615
- PSMA5 (proteasome 20S subunit alpha 5): PMID 25226513
- GPX4 (glutathione peroxidase 4): PMID 26042203
- MTTP (microsomal triglyceride transfer protein): PMID 17303181
- MIR410 (microRNA 410): PMID 22363424
- DDIT3 (DNA damage inducible transcript 3): PMID 27664470
- MIR320A (microRNA 320a): PMID 30125006

Therapeutic target genes (13):
- CYP1B1 (cytochrome P450 family 1 subfamily B member 1): PMID 27036855
- FGF21 (fibroblast growth factor 21): PMID 24184811
- IFNA2 (interferon alpha 2): PMID 31299271, 7736406
- METTL3 (methyltransferase 3, N6-adenosine-methyltransferase complex catalytic subunit): PMID 37236586
- MYC (MYC proto-oncogene, bHLH transcription factor): PMID 24210820
- NUS1 (NUS1 dehydrodolichyl diphosphate synthase subunit): PMID 33812996
- PPARA (peroxisome proliferator activated receptor alpha): PMID 19124612
- PTMA (prothymosin alpha): PMID 15885234
- RIPK3 (receptor interacting serine/threonine kinase 3): PMID 26769846
- SCD (stearoyl-CoA desaturase): PMID 21661758
- SIRT1 (sirtuin 1): PMID 21321189, 23834033, 24184811, 24210820, 24442997
- SIRT6 (sirtuin 6): PMID 28536482
- STS (steroid sulfatase): PMID 24497646

Disease: Fatty Liver
Identifier: MESH:D005234
